WAY-313293
Homo sapiens, Probes & Drugs

Targets (6):
- CASP1 (caspase 1): biochemical pActivity 4.6
- CASP7 (caspase 7): biochemical pActivity 4.6
- MAPK1 (mitogen-activated protein kinase 1): biochemical pActivity 4.5
- HSD17B10 (hydroxysteroid 17-beta dehydrogenase 10): biochemical pActivity 5.1
- LNPEP (leucyl and cystinyl aminopeptidase): cellular pActivity 4.3
- ALOX15 (arachidonate 15-lipoxygenase): biochemical pActivity 5.0
